# autosomal recessive hyaline body myopathy

Organism: Saccharomyces cerevisiae S288C
Source: Alliance of Genome Resources disease annotations
Evidence codes: IEA electronic annotation

A hyaline body myopathy that has material basis in compound heterozygous or homozygous mutation in MYH7 on 14q11.2.

Associated genes (1):
- MYO1 (myosin 1): implicated via orthology, IEA based on MYH7 (Hsa)

Identifier: DOID:0111268
Synonyms: autosomal recessive myosin storage congenital myopathy 7B; autosomal recessive myosin storage myopathy; CMYO7B; CMYP7B; congenital myopathy 7B; MSMB
Parent terms: is a autosomal recessive disease; is a hyaline body myopathy
